# Amino acid iModulon

Organism: Acinetobacter baumannii AB5075
Source: iModulonDB, dataset precise139
Method: independent component analysis of an RNA expression compendium
Expression variance explained: 0.47%

Member genes:
- ABUW_1172: hypothetical protein
- ABUW_2541: amino acid transporter [Amino acid transport and metabolism]
- aldH (ABUW_2542): aldehyde dehydrogenase [Energy production and conversion]
- ABUW_2543: shikimate transporter [Amino acid transport and metabolism]
- ABUW_2545: pyridine nucleotide-disulfide oxidoreductase [Energy production and conversion]
- ABUW_2546: 2Fe-2S ferredoxin-type domain-containing protein [Energy production and conversion]
- ABUW_2547: FAD dependent oxidoreductase [Amino acid transport and metabolism]
- ABUW_2548: proline racemase [Amino acid transport and metabolism]
- ABUW_2551: dihydrodipicolinate synthetase [Amino acid transport and metabolism]

Function: Manually annotated iModulon with genes associated with amino acids
Category: Amino acid metabolism
